ENAM (Homo sapiens): relations recorded in MSigDB transcription factor motif sets

ENAM has its expression controlled by CEBPA; FOXO4; LEF1; NFIL3; PCBP1; POU3F2.